microRNA set: CADM2
Species: Homo sapiens
Database: miEAA, miRTarBase mature

microRNAs (65):
hsa-miR-520e-3p hsa-miR-106b-5p hsa-miR-373-3p hsa-miR-526b-5p hsa-miR-4529-5p hsa-miR-548az-5p hsa-miR-6074 hsa-miR-372-3p hsa-miR-888-3p hsa-miR-627-3p hsa-miR-7110-3p hsa-miR-4753-3p hsa-miR-520c-3p hsa-miR-4766-5p hsa-miR-943 hsa-miR-1295b-3p hsa-miR-6719-3p hsa-miR-5704 hsa-miR-302e hsa-miR-3913-3p hsa-miR-93-5p hsa-miR-489-3p hsa-miR-548as-3p hsa-miR-548ap-3p hsa-miR-6833-3p
hsa-miR-302c-3p hsa-miR-548ay-3p hsa-miR-4513 hsa-miR-548aa hsa-miR-6817-3p hsa-miR-4768-5p hsa-miR-302b-3p hsa-miR-302a-3p hsa-miR-4717-5p hsa-miR-3606-3p hsa-miR-520d-3p hsa-miR-513c-3p hsa-miR-6855-3p hsa-miR-520a-3p hsa-miR-20b-5p hsa-miR-203a-3p hsa-miR-4439 hsa-miR-195-3p hsa-miR-6873-3p hsa-miR-526b-3p hsa-miR-548at-3p hsa-miR-624-3p hsa-miR-15a-3p hsa-miR-6809-3p hsa-miR-548t-3p
hsa-miR-106a-5p hsa-miR-519d-3p hsa-miR-1277-5p hsa-miR-410-3p hsa-miR-512-3p hsa-miR-302d-3p hsa-miR-4778-5p hsa-miR-520b-3p hsa-miR-6857-3p hsa-miR-548t-5p hsa-miR-20a-5p hsa-miR-513a-3p hsa-miR-17-5p hsa-miR-3136-5p hsa-miR-578
